Organism: Homo sapiens
Source: Enrichr
Each entry lists genes associated with a disease.

Luft Disease: IL1A, IL1B, MT-TW, IL6, RRM2B, TNF, VDAC1, CAMKMT
Lung Melanoma: IKBKB, TNFRSF12A, TNFSF12, TNF, NFKB1
Lung cancer stage I: SP1, HDAC1, SAGE1, ENO1, MIR21, EGFR, GAPDH, VEGFA
Lung cyst: FLCN, STK11, PRKAA2, PLF, PRKAB1, PRKAA1
Lupus-like syndrome: CASP8, TNFRSF13C, CDKN1A, RNPC3, SLC12A9, RO60
Lymph Node Tuberculosis: RNF34, CTNND1, NCAPG2, CSE1L, RHOF, BCAR1
Lymphangiectasis: FLT4, VEGFC, KDR, LYVE1, VEGFA, RNF31
Lymphedema praecox: GJC2, FOXC2, GJA1, FLT4, AKT1, VEGFC, GATA2
Lymphoepithelioid lymphoma (clinical): LEF1, BCR, BCL3, TCF7, NOS1, NOS2
Lymphomatoid Granulomatosis: TRBV20OR9-2, FCGR3A, FCGR3B, NCAM1, B3GAT1, PECAM1, CD3E
Lymphoproliferative Syndrome, X-Linked, 2: APCS, SH2D1A, XIAP, DPEP1, NOD2, TNF, IL18, NPC1
MEGALENCEPHALIC LEUKOENCEPHALOPATHY WITH SUBCORTICAL CYSTS: MYL7, HEPACAM, LGALS14, ODC1, MLC1, CLCN2, NFE2L2
MICROPHTHALMIA, ISOLATED 1: SOX2, SIX6, ALDH1A3, GDF3, RAX, OTX2, VSX2
MIGRAINE, FAMILIAL HEMIPLEGIC, 2: DNAH8, CACNA1A, NELFE, ATP1A3, DPEP1, KCNN3, ATP1A2
MINICORE MYOPATHY WITH EXTERNAL OPHTHALMOPLEGIA (disorder): TRDN, AICDA, SELENON, RYR1, CFL2, MYH7
MOSAIC VARIEGATED ANEUPLOIDY SYNDROME: APC, BUB1B, TRIP13, BUB3, BUB1, CEP57
MPS III C: HGSNAT, EXTL3, EXTL2, NAGLU, GNS, SGSH
MULTIPLE PTERYGIUM SYNDROME, LETHAL TYPE: CHRND, CHRNA1, RYR1, CHRNG, GBE1, TPM2, RAPSN, NEB
MUNGAN SYNDROME: GMNN, ORC1, MCM5, IGF1, CDC6
MUSCULAR DYSTROPHY, LIMB-GIRDLE, TYPE 2B: CAV3, MYOF, DYSF, CAPN3, DCTN1, PARVB, AQP4, AQP1
MUSCULAR DYSTROPHY-DYSTROGLYCANOPATHY (CONGENITAL WITH BRAIN AND EYE ANOMALIES), TYPE A, 10: FKRP, B4GAT1, RXYLT1, FKTN, LARGE1
MUSCULAR DYSTROPHY-DYSTROGLYCANOPATHY (CONGENITAL WITH BRAIN AND EYE ANOMALIES), TYPE A, 11: B3GALNT2, FKRP, B4GAT1, FKTN, LARGE1
MUSCULAR DYSTROPHY-DYSTROGLYCANOPATHY (CONGENITAL WITH BRAIN AND EYE ANOMALIES), TYPE A, 12: FKRP, B4GAT1, POMK, FKTN, LARGE1
MUSCULAR DYSTROPHY-DYSTROGLYCANOPATHY (CONGENITAL WITH BRAIN AND EYE ANOMALIES), TYPE A, 14: FKRP, B4GAT1, GMPPB, FKTN, LARGE1
MUSCULAR DYSTROPHY-DYSTROGLYCANOPATHY (CONGENITAL WITH BRAIN AND EYE ANOMALIES), TYPE A, 2: FKRP, B4GAT1, POMT2, FKTN, LARGE1
MUSCULAR DYSTROPHY-DYSTROGLYCANOPATHY (CONGENITAL WITH BRAIN AND EYE ANOMALIES), TYPE A, 7: FKRP, B4GAT1, CRPPA-AS1, FKTN, CRPPA, LARGE1
MUSCULAR DYSTROPHY-DYSTROGLYCANOPATHY (CONGENITAL WITH BRAIN AND EYE ANOMALIES), TYPE A, 8: FKRP, B4GAT1, POMGNT2, FKTN, LARGE1
MUSCULAR DYSTROPHY-DYSTROGLYCANOPATHY (CONGENITAL WITH MENTAL RETARDATION), TYPE B, 1: FKRP, B4GAT1, POMT1, FKTN, LARGE1
MUSCULAR DYSTROPHY-DYSTROGLYCANOPATHY (CONGENITAL WITH MENTAL RETARDATION), TYPE B, 14: FKRP, B4GAT1, GMPPB, FKTN, LARGE1
MUSCULAR DYSTROPHY-DYSTROGLYCANOPATHY (CONGENITAL WITH MENTAL RETARDATION), TYPE B, 2: FKRP, B4GAT1, POMT2, FKTN, LARGE1
MUSCULAR DYSTROPHY-DYSTROGLYCANOPATHY (CONGENITAL WITH MENTAL RETARDATION), TYPE B, 3: FKRP, B4GAT1, FKTN, POMGNT1, LARGE1
MUSCULAR DYSTROPHY-DYSTROGLYCANOPATHY (LIMB-GIRDLE), TYPE C, 12: FKRP, B4GAT1, POMK, FKTN, LARGE1
MUSCULAR DYSTROPHY-DYSTROGLYCANOPATHY (LIMB-GIRDLE), TYPE C, 7: FKRP, B4GAT1, CRPPA-AS1, FKTN, CRPPA, LARGE1
MYASTHENIC SYNDROME, CONGENITAL, ASSOCIATED WITH ACETYLCHOLINE RECEPTOR DEFICIENCY: CHRNE, GFPT1, DOK7, RAPSN, MUSK
MYD88 Deficiency: TLR2, IFNA13, MYD88, IL6, IFNA1, IRAK4, TLR3
MYOPATHY, DISTAL 2: PTBP1, PNO1, MATR3, TARDBP, RBMS3, SRRM2
MYOPATHY, MYOSIN STORAGE (disorder): SELENON, TRIM63, TPM2, MYH14, TRIM54, MYH7
MYOTILINOPATHY: BAP1, UCHL1, MYOT, REST, UBB, INA, KLK7
Macrocytosis: PMCH, ALDH2, RPS19, TERT, ADH1B, ADA, ETV6
Macroprolactinoma: BMP4, CEBPD, AIP, PRL, MEN1, TP53

Collection: DisGeNET
